Gene list: antigen processing and presentation of endogenous antigen
Species: Homo sapiens
Database: Harmonizome dataset GO Biological Process Annotations
Description: The process in which an antigen-presenting cell expresses antigen (peptide or lipid) of endogenous origin on its cell surface in association with an MHC protein complex. (Gene Ontology, GO_0019883)
Link: http://amigo.geneontology.org/amigo/term/GO:0019883
Set type: biological process
Association: gene-biological process associations from curated gene annotations
Measurement: association by literature curation

Genes (9):
TAP1, CD74, CD1D, TAPBP, TAP2, HLA-E, ABCB5, ERAP2, ERAP1
